Atherosclerotic Parkinsonism
Homo sapiens, DisGeNET, all sources

UMLS: C0751415
Class: Disease or Syndrome

Score 0.3 or more (12):
BCHE, CNR2, GDNF, NOS2, PRKN, ABCB1, PON1, RGS2, SHH, TFAM, ATP13A2, FMC1
